Transitioning principal cell/intercalated cells, Multiple tissues
Homo sapiens, singleCellBase

Papers: Localization of Cell Receptor-Related Genes of SARS-CoV-2 in the Kidney through Single-Cell Transcriptome Analysis
Tissue: Multiple tissues

Markers, PMID 32903321 (1):
SPINK1
